microRNA set: regulation of T cell differentiation
Species: Homo sapiens
Database: miEAA, miRPathDB GO Biological process mature

microRNAs (10):
hsa-miR-127-3p hsa-miR-130a-3p hsa-miR-133a-3p hsa-miR-146a-5p hsa-miR-200c-3p hsa-miR-205-5p hsa-miR-21-5p hsa-miR-320c hsa-miR-503-3p hsa-miR-574-3p
